Organism: Nakaseomyces glabratus CBS 138
Source: Candida Genome Database phenotype annotations
Aspect: observable

Genes whose perturbation gives this phenotype (1):
- PGS1 (CDP-diacylglycerol--glycerol-3-phosphate 3-phosphatidyltransferase): null, haploid, classical genetics, after ethidium bromide treatment PMID:18343926

Phenotype: petite-negative
The petite-negative phenotype arises from mutation in a nuclear gene that is not essential in an otherwise wild-type strain with an intact mitochondrial genome, but becomes essential in strains lacking the mitochondrial genome, referred to as rho- or rho0. Petite-negative strains cannot grow on fermentable carbon sources (e.g., glucose) in the absence of an intact mitochondrial genome. This phenotype is often assayed as the inability grow in the presence of ethidium bromide, which causes the loss of the mitochondrial genome.
Identifier: APO:0000154
Parent terms: is a respiratory metabolism
